Organism: Homo sapiens
Source: Human Phenotype Ontology gene annotations

Genes with this phenotype in their diseases (23):
- EXT2 (exostosin glycosyltransferase 2): Multiple osteochondromas (ORPHA:321, very rare)
- EXT1 (exostosin glycosyltransferase 1): Multiple osteochondromas (ORPHA:321, very rare)
- SCN2A (sodium voltage-gated channel alpha subunit 2): Genetic epilepsy with febrile seizure plus (ORPHA:36387, very rare)
- SCN9A (sodium voltage-gated channel alpha subunit 9): Genetic epilepsy with febrile seizure plus (ORPHA:36387, very rare)
- NONO (non-POU domain containing octamer binding): Macrocephaly-intellectual disability-left ventricular non compaction syndrome (ORPHA:466791, occasional)
- SLC32A1 (solute carrier family 32 member 1): Genetic epilepsy with febrile seizure plus (ORPHA:36387, very rare)
- SCN1A (sodium voltage-gated channel alpha subunit 1): Genetic epilepsy with febrile seizure plus (ORPHA:36387, very rare)
- HNRNPH1 (heterogeneous nuclear ribonucleoprotein H1): neurodevelopmental disorder with craniofacial dysmorphism and skeletal defects (OMIM:620083, 1/1)
- FGF13 (fibroblast growth factor 13): Genetic epilepsy with febrile seizure plus (ORPHA:36387, very rare)
- CARS1 (cysteinyl-tRNA synthetase 1): microcephaly, developmental delay, and brittle hair syndrome (OMIM:618891, 1/4)
- CPA6 (carboxypeptidase A6): Genetic epilepsy with febrile seizure plus (ORPHA:36387, very rare)
- SCN1B (sodium voltage-gated channel beta subunit 1): Genetic epilepsy with febrile seizure plus (ORPHA:36387, very rare)
- DNMT3A (DNA methyltransferase 3 alpha): Tatton-Brown-Rahman overgrowth syndrome (OMIM:615879, 1/1)
- MAN2B1 (mannosidase alpha class 2B member 1): Alpha-mannosidosis, infantile form (ORPHA:309282, occasional)
- PRRT2 (proline rich transmembrane protein 2): Genetic epilepsy with febrile seizure plus (ORPHA:36387, very rare)
- GABRD (gamma-aminobutyric acid type A receptor subunit delta): Genetic epilepsy with febrile seizure plus (ORPHA:36387, very rare)
- RAB3GAP2 (RAB3 GTPase activating non-catalytic protein subunit 2): Martsolf syndrome 1 (OMIM:212720, 2/2)
- HCN1 (hyperpolarization activated cyclic nucleotide gated potassium channel 1): Genetic epilepsy with febrile seizure plus (ORPHA:36387, very rare)
- STX1B (syntaxin 1B): Genetic epilepsy with febrile seizure plus (ORPHA:36387, very rare)
- GABRG2 (gamma-aminobutyric acid type A receptor subunit gamma2): Genetic epilepsy with febrile seizure plus (ORPHA:36387, very rare)
- ADGRV1 (adhesion G protein-coupled receptor V1): Genetic epilepsy with febrile seizure plus (ORPHA:36387, very rare)
- CHMP1A (charged multivesicular body protein 1A): pontocerebellar hypoplasia type 8 (OMIM:614961, 1/6)
- LIFR (LIF receptor subunit alpha): Stüve-Wiedemann syndrome 1 (OMIM:601559)

Phenotype: Talipes valgus
Outward turning of the heel, resulting in clubfoot with the person walking on the inner part of the foot.
Identifier: HP:0004684
Parent terms: is a Abnormal ankle morphology; is a Hindfoot deformity
